MFN2 (Homo sapiens): relations recorded in MSigDB transcription factor motif sets

MFN2 has its expression controlled by ETV4; GABPA; GABPB2; HNF1A; LEF1; NFE2.